ZNF180 (zinc finger protein 180)
Homo sapiens, ChEA3 tissue library, lymphatic

Content: genes co-expressed with the factor in samples of this tissue

Co-expressed genes (300):
ZNF92, RP1-37M3.8, RPS20P15, PSMD10P1, ARHGAP19-SLIT1, LHX4, RP11-573M3.3, RP11-829H16.5, RP11-383F6.1, CEP192, KRT8P34, CTHRC1P1, KLF3P1, AANAT, RHOT1, BNIP3P27, TUBB4BP2, RBBP8P1, RP11-96O20.4, SDHDP2, ZNF284, NUCLEOLINP1, AC016894.1, RPL34P6, RP3-391O22.3,
HMGN1P36, PPM1D, RP3-468K18.6, NDUFB8P2, RP11-378G13.2, PRMT8, RP11-883G10.1, MKI67P1, RPS4XP14, RP11-545M17.2, CTBP2P4, RP11-109M19.4, RPL23AP35, TMPPE, ZG16, OR52U1P, NDUFA8P1, MYL12BP2, RP11-142L1.3, RPL26P35, EIF2S2P5, AP000662.9, AP001258.5, RP4-673D20.5, NONOP2,
IGKV1D-16, MTND4P23, AC062016.2, CYCSP32, IFNA5, GAPDHP62, GS1-124K5.10, SUN3, ARFGEF2, MTNR1B, RP11-807E13.2, MIPEPP1, CTD-3116E22.6, TBX4, RP11-491H9.4, RP11-212D19.5, CCDC62, RP11-544M22.3, RP11-417N10.5, FAM221B, RP5-1073F15.1, CTB-10G5.1, AC006195.2, PXT1, NUBP1,
GDPD4, RP11-684B2.3, RPS3P2, TRAJ30, CTBP2P6, POU5F1P6, RP11-1109M24.14, LTV1P1, MAPK6P3, TRAJ17, ZNF519P4, PIWIL2, CLDN20, CTD-2349B8.1, PABPC1P3, CLN6, CTD-2623N2.3, AC010522.1, CHRNB1, AL590762.11, EBAG9P1, GPR25, RP11-428L21.2, STX8P1, SMTNL1,
UBE2CP2, ART1, RP11-322D14.1, RP1-223H12.5, PLSCR2, AC013267.1, NECAP1, RP11-718B12.5, RP11-708L7.9, RP11-383J24.2, FRMD7, RLIMP1, AL355480.2, CHST10, RP11-114G11.3, ZNF85, FAM228A, RP11-423E7.1, RPS15AP10, UPF3AP3, CYCSP55, BCLAF1P2, RP11-30L15.4, RP11-406H23.5, RP11-77K12.7,
SLC18A1, RP4-631H13.6, OR7E128P, TRAJ4, MTND3P1, CTC-512J12.7, RP11-588L15.1, MKRN2, RP3-342P20.2, HNRNPA1P3, MGAT4EP, HMGB1P14, RP11-46H11.2, TDRD12, ZFP69B, CLEC9A, RP11-300D11.3, RP11-428G5.7, GPBP1L1, TRAJ8, FAM197Y6, CTC-308K20.4, RP11-792A8.3, PABPC1P1, RBMY2FP,
PTH2R, NSRP1P1, AMT, ENPP7P8, DUSP28, TMED11P, RP11-314N13.10, CTD-2262B20.1, TPM4P1, SNRPGP4, RP11-15P13.1, AGGF1P8, AK3P3, ALOX12P1, AL132640.1, RPS17P5, RP11-668G10.2, SETP6, ASLP1, FTLP10, CYP2B7P, RPL12P18, RP11-167N24.3, CDC42P4, CH17-60O17.11,
IGHVII-44-2D, VRTN, RP11-29H23.5, ZNF416, RAPSN, SRSF12, ZNF543, RP11-692M12.5, AC011742.3, OFCC1, RP5-837O21.2, STK31, MEGF11, PABPC1L2A, PLEKHD1, ZNF681, P2RX3, RPL7AP10, AC079248.1, RP1-272E8.1, MYL7, OR8S1, CRYGS, RP1-27O5.3, RP11-457M11.6,
RP11-420K14.3, RP11-182I10.1, HSF5, RP4-604A21.1, RPL35P2, RPL7P41, OR10AE1P, OCLM, TRAJ10, KCTD18, ATP5MGL, NDUFB5P1, KRT8P46, DPPA3, CDH10, PNLIPP1, PAIP1P1, RP11-478C6.4, PCDHA5, TM4SF20, PSEN1, RAB7B, FAM197Y2, HTR1DP1, ZCCHC7,
ZNF292, HNRNPA3P15, TMEM179B, SKIC2, AL356289.1, PRSS40A, IGKV3D-20, FOXI3, OR7A17, SEC22A, RP11-333E13.2, SAXO4, FAM9B, IGKV1D-27, RP11-267N12.2, DNAI3, EIF4A2P2, BCL2L12, RP11-401N16.2, SLC60A1, AL353662.1, FITM1, PANO1, WDR41, COX7CP1,
IGSF9B, CTB-20D2.1, RP11-368M16.3, CADM4, DCT, BLTP3B, RGS17P1, CARINH, ZNF815P, RP11-166O4.4, AMD1P4, RP11-807C20.2, CHRNB3, C11orf87, ZSCAN10, AMBN, RP11-386I23.1, RP11-712B9.6, AC107081.1, MTCO2P2, RP5-867C24.1, AC138645.1, TCP11L1, CH507-236L23.2, CH507-338C24.2,
TRAJ3, FNDC3CP, CCDC160, ECT2L, AL022397.1, E2F3P1, RP11-483G21.3, HEATR6, RPL7L1P10, ZNF365, ZBTB21, MTOR, ZNF562, RPL32P3, GH1, KDM7A, AL645728.1, AF165138.7, VILL, AC008522.1, UTP25, RBM23, AC008746.5, AKR1D1, RP11-92K2.2
